Gene list: stereocilium bundle tip
Species: Homo sapiens
Database: Harmonizome dataset GO Cellular Component Annotations 2015
Description: The end of a stereocilium bundle, distal to the site of the bundle's attachment to the apical cell surface. (Gene Ontology, GO_0032426)
Link: http://amigo.geneontology.org/amigo/term/GO:0032426
Set type: cellular component

Genes (8):
- LHFPL5 (LHFPL tetraspan subfamily member 5)
- MYO3B (myosin IIIB)
- TMC2 (transmembrane channel like 2)
- STRC (stereocilin)
- CEACAM16 (CEA cell adhesion molecule 16, tectorial membrane component)
- ESPN (espin)
- TMC1 (transmembrane channel like 1)
- MYO3A (myosin IIIA)
